Organism: Homo sapiens
Source: Enrichr
Each entry lists genes read from a pathway figure of a published paper.

PMC2702500 F1: AR, FH, LDHA, TRA, SUCO, C2, FLNB
PMC2702690 F9: BMP2, STAT3, NES, HIF1A, MTOR
PMC2704251 F1: TLR2, TLR1, MYD88, IRF1, CXCR4, TIRAP
PMC2704572 F1: C4B, C5, MASP1, TCN1, MASP2, C4A, C2, C3
PMC2706143 F3: CASP9, CASP12, CASP3, TRAF2, ATF6, ATF4
PMC2706609 F1: EGF, SP1, MMP1, GRB2, EGFR, MMP1A, RAF1
PMC2707240 F2: RPS6, AKT1, AKT2, PDCD4, MTOR
PMC2707763 F6: PROKR1, RCAN1, CA3, RCAN2, RCAN3, PROK1
PMC6540047 F4: TLR2, NFKBIA, BMP2, DAXX, NAMPT, CFLAR, NFKBIZ, TFEC
PMC3928697 F5: SOCS3, IL10, IFNG, SIGLEC5, CD33
PMC2709272 F1: SFRP5, WNT10B, GSK3B, WNT5B, TNF, DKK1
PMC6838412 F7: EIF4A2, MAVS, IRF3, DROSHA, ITPR3, IRF7
PMC2710138 F8: RHEB, MLST8, PTEN, TSC2, RICTOR, PDK1, MTOR
PMC2712786 F1: HRK, BIK, BAD, BMF, BID
PMC3097943 F1: STAT3, NF2, IL6R, DNMT1, EGFR, MAP3K8, JAK1
PMC2713346 F1: SRR, NFATC4, NFATC3, REL, NFATC2, DYRK1A, NFATC1
PMC2713381 F8: GRB2, PDK1, MMP9, RAF1, PDK2
PMC2715501 F1: HSD11B2, AR, HSD17B1, HSD17B2, CYP11A1, CYP11B2, HSD17B3, CYP11B1
PMC2715958 F2: SRC, GSK3B, AKT1, AKT2, RAC1
PMC7698939 F1: AANAT, ASMT, KYNU, KMO, LPA
PMC2718282 F8: TLR2, TLR1, MYD88, MAL, TLR6
PMC2718437 F4a: SERPINB2, SERPINE1, SERPINF2, MET, PLAU, PLAUR, PLAT, PLG
PMC2718491 F3: ABI3, ABI1, ABI2, SRA1, SHD, CDC42
PMC2718504 F5: NR1I3, POR, CA1, NAPA, PGP, MSC, APRT
PMC2719108 F2: AR, ACE2, ACE, DAP, REN1, REN, ATR
PMC2719943 F1: POMC, NPY, MC4R, PRCP, AGRP
PMC5103168 F6: MT1B, LRP2, PSG5, NPR3, STAB2, TIMP3, CACNA2D3, TACR1
PMC2720436 F1: LATS2, LATS1, MST1, BIRC5, BIRC2, MCL1
PMC2720726 F1: IRF1, STAT1, STAT2, IRF9, TAP1, IFNAR1, IFNAR2
PMC2721253 F2: BMP4, MAG, LMO4, RGMA, LINGO1
PMC2721475 F1: IRS1, TSC2, TSC1, GRB2, MTOR
PMC2721971 F3: EGF, GAB1, GRB2, PDK1, CBL, EGFR, ARF6
PMC2722219 F1: IRS1, RHEB, NF1, PTEN, TSC2, TSC1, MTOR
PMC2729336 F3: BARHL2, SIX3, PROX1, FOXN4, ISL1, NEUROD1
PMC2723786 F1: CD40, CHEK1, IRF4, BCL6, ATM, ATR
PMC2723817 F1: CCR2, CCL12, CXCR2, HDAC2, SLPI, CCL2, CXCL1
PMC2724029 F4: VCAN, HERC1, KCNMB4, RAPGEF3, WASF1, CRIPT
PMC2724105 F2: INS2, AKT1, AKT2, PTEN, PDK1, INS, PDK2
PMC2724661 F1: C5, CD59B, C7, C9, TCN1, CD59, C3
PMC2724779 S1: CERS4, CERS5, CERS6, CERS1, CERS2, CERS3

Collection: PFOCR Pathways 2023
